Gene list: MP_ABNORMAL_OVARIAN_FOLLICULOGENESIS
Species: Mus musculus
Database: MSigDB 2026.2.Mm, Mammalian Phenotype Ontology
Description: atypical formation or failure to form the spherical ovum in the ovary
Exact source: MP:0001130

Members (114):
Sohlh2, Wt1, Foxo3, Ube3a, Aqp8, Il33, Sod1, Foxl2, Pabpc1l, Kl, Ptgs2, Fos, Uchl1, Fancl, Fzd1, Crybb2, Ambp, Vrk1, Eef2k, Taf4b, Atr, Ybx2, Ggt1, Trip13, Npc1,
Efna5, Otx1, Csf2, Aqp4, Cyp27b1, Prdm9, Zp1, Nobox, Egr1, Fshb, Gnrhr, Ahr, Arid5b, Sh2b1, Kitl, Smad3, Fads2, Syce3, Tmco1, Lhx8, Wdr11, Cyp19a1, Rfwd3, Lfng, Cebpb,
Zp3, Redic1, Sox3, Star, Bmpr1b, Tnfaip6, Spo11, Ewsr1, Tbpl2, Zcwpw1, Bax, Prokr2, Ccnd2, Foxc1, Figla, Fhl2, Gas2, Fancg, Chst3, Esr1, Gclm, Abhd2, Prkaa1, Sfrp4, Bmp15,
Mcm8, Kit, Nhlh2, Hmmr, Cdkn1b, Gnrh1, Ntrk2, Scai, Gdf9, Nr2c2, Ptger2, Fancc, Fanca, Apc, Lhb, Cga, Stra8, Csf1, Kiss1r, Vgf, Slx4, Helq, Esr2, Sohlh1, Fshr,
Irs2, Gja1, Ghr, Cpeb3, E330023G01Rik, Immp2l, Gpr149, Ptx3, Lats1, Vdr, Mlh1, Zglp1, Lhcgr, Ptk2b
